SCN1A
Homo sapiens, Harmonizome dataset Pathway Commons Protein-Protein Interactions

sodium channel, voltage gated, type I alpha subunit. The vertebrate sodium channel is a voltage-gated ion channel essential for the generation and propagation of action potentials, mainly in nerve and muscle. Voltage-sensitive sodium channels are heteromeric complexes consisting of a large central pore-forming glycosylated alpha subunit, and two smaller auxiliary beta subunits. This gene encodes the large alpha subunit, and mutations in this gene have been associated with several epilepsy, convulsion and migraine disorders. Alternative splicing results in multiple transcript variants. The RefSeq Project has decided to create four representative RefSeq records. Three of the transcript variants are supported by experimental evidence and the fourth contains alternate 5' untranslated exons, the exact combination of which have not been experimentally confirmed for the full-length transcript.[provided by RefSeq, Jan 2011] (NCBI Entrez Gene Database, 6323)

Link: http://www.ncbi.nlm.nih.gov/gene/6323
Set type: interacting protein
Association: protein-protein associations from low-throughput or high-throughput protein-protein interaction data
Measurement: association by data aggregation

Genes (257):
RPS25, PELP1, RPL8, GTF3C5, UBE2M, TARS1, RPL18, CDC5L, YWHAH, SPRR1B, MCM4, RACK1, HP1BP3, ANAPC5, MED17, RPS26, PSEN1, PRPF3, RPL27, FMR1, RPL7, RPL36AL, PABPC1L, RPL13, SRSF5,
RPL10A, RPL24, PRRC2C, MED14, MRPS27, RPS23, BRD8, CHM, MED27, RPL18A, GSN, RPL6, RPL26, FIP1L1, RPS4Y1, COPG2, PIAS2, GNB3, PIK3R4, CTNNB1, PRPH, LARP1, SF3B3, CGN, RPS24,
MED23, CPSF6, NAE1, HCFC1, PRDX4, TOGARAM1, SUMO3, UBA52, TRIM24, AP2A1, RPL23A, ACTB, RRP12, PRDX3, H2AX, LAD1, RPS14, RPF2, HARS1, PKP3, EPB41L5, CPT1A, CLCF1, PREPL, SF3A1,
CWC15, RPL3L, MRPS5, MED16, LRRC1, HR, EMG1, DDX39A, WDR62, RPS4X, HSPA8, RPL11, GIGYF1, RMDN3, RPS8, TEX10, ERCC4, DDX50, CUL2, TAF15, NCOA3, ACTN1, MYO1C, MIDEAS, RPS18,
SIN3A, PES1, ACTN3, HSPA6, SSRP1, GTF3C1, RPLP0, ARHGEF4, KATNAL2, CCAR1, RPS16, PRKDC, MRPS2, RPS27L, MYLK2, MTA2, MRPS22, SMARCC2, RPS3, SNTA1, SRSF2, NUP205, SMC1A, SSR1, ACTR3,
CWC27, MRPS21, RBM10, MYBBP1A, BICD1, FGF12, SERBP1, THOC6, MED24, NOP56, EIF2A, MRPS31, GOLGA3, YWHAG, RBM14, RBM25, GCN1, CUL1, PTCD3, RPL13AP3, COPB2, MED1, SMN2, RBMXL2, SLC7A6,
MRPL44, CTTN, CUL5, CUL4B, RPS2, RRBP1, GNL3, HTATSF1, ATG2A, PIAS1, KRI1, H2BC21, PRPF31, GSPT1, PCNA, MED12, MRPL45, PSMD1, RPL29, RBM47, KHDRBS1, RPS7, NCBP1, FAM120A, HCFC2,
NEDD8, RPL12, RPL35A, ANKFY1, PABPC3, GFAP, SIPA1L2, RPS13, LAS1L, PRKRA, NAT10, CUL4A, RPL30, RPL23, LYAR, NRIP1, EEF2, LRRC59, RPS20, CNN1, NBPF8, MRPS9, PROSER2, RPL5, MRPS15,
RPS6, RPL7A, HEATR4, DDX3X, RPL32, MED4, CCDC106, FTSJ3, RPL17, RPS9, FLNC, DDX41, FLG, RPL21, RPL36, RPS15A, EEF1A2, DDB1, MED13, CDC16, GNL2, CLASP2, RALY, RTCB, H1-2,
RPS11, PABPC5, CUL3, EDC4, ARPC2, EEF1A1, ACAD11, LONP1, GTF3C4, GTPBP4, MCM5, AKAP9, RBM43, WDR18, SMARCA5, MYO3B, TCOF1, DLGAP4, ESR1, SND1, ASB2, FLNB, GOLGA4, DNTTIP1, ESR2,
PBRM1, SYNGAP1, MYL6, VIM, SMTN, KARS1, RPL31
